Organism: Homo sapiens
Source: Harmonizome dataset Pathway Commons Protein-Protein Interactions
Set type: interacting protein
Association: protein-protein associations from low-throughput or high-throughput protein-protein interaction data
Measurement: association by data aggregation

Genes (660):
EPS15L1, RSU1, C11orf58, VPS35, RADIL, ERBB2, COPS6, ERBB3, PIK3C2G, AMPD2, KDR, EFNA1, FGF1, FGF23, MAPK3, ACTA1, SEPTIN9, CSE1L, DOCK11, RAB10, ENAH, LAP3, ELMO1, GNB5, MAP3K2,
ACTR3, SET, GDI2, HMGB1, SMG1, PRDX1, FGF17, CLASP2, IL2RB, KLRC2, WASF1, PPM1A, COPA, ROBO1, PDGFA, STRN3, MCM4, GRB2, DOCK4, DIAPH1, CTTN, HDAC4, DNM1, TALDO1, MTREX,
PIK3R5, YWHAB, MYH11, PCBP1, GNG12, COPS2, KIAA1671, SGTA, ARRB1, FANCD2, ANPEP, SLC25A6, PLEKHA7, CBLB, ACTN1, AIMP1, PIP5K1B, GAREM1, CACNA1D, GNB1, ARAP1, R3HDM1, TAB1, DENND4A, USP8,
RNF40, MYO18A, BRK1, MARK2, CD28, PARP8, CEP170, SLC25A5, WASL, MAPK1, EREG, PPP2R5D, KIT, CDKN2A, TP53BP2, PIK3R2, CAPZA1, EDC3, GIGYF1, PLCG1, SIRPA, PIP4K2C, APBB1, SUPT16H, PIK3AP1,
RBBP6, HBEGF, DRG1, YWHAQ, IGKC, ACSS2, XPOT, CAMKK1, DNAAF5, KIF1B, ERRFI1, FIG4, SAMD4B, GPN1, PLEKHA5, CSNK1D, CEP43, RACK1, PRKCI, MYH14, PELP1, PFKM, MYO1F, NRAS, UNC45A,
IRAK1, MAP4K3, COPS3, MARK3, FAU, TPD52L1, PDGFRB, DIAPH3, MYO1C, TEC, COPG2, CAP2, PRKCD, CAPZB, CRTC3, NADK, FCGR1A, MYL6B, PLA2G4A, DYNC1H1, GNG3, IPO5, EFHD2, RAB5B, FGF6,
DTYMK, TYROBP, FGF16, LRRFIP1, PI4KB, RCC2, LGALS4, PIP4K2B, PLCD3, LRIG3, LARP1, PCDH17, LIMD1, CLTC, DSTN, TBC1D1, CAPG, R3HDM2, NEDD4, UBE2O, MYL6, ARF1, ELMO2, PTPN18, GRAP2,
BTC, DENND4C, RAPGEF6, KITLG, CLTCL1, FUBP1, CYLD, KLC2, PTPRJ, PIK3CB, CBL, IGKV1-5, COPS5, PIP5K1C, ERBB4, IGHG2, SERPINB6, NCK1, DOCK5, ACTA2, SHROOM3, GNG4, ESYT1, PIK3R3, TBC1D4,
VAV3, EZR, ST13P4, CES2, SPINDOC, ASAH1, IGLC3, SH3RF1, SORBS1, DNMBP, SNX2, ARHGAP21, FGFR1OP2, KLRD1, GNG5, PPP1CC, FNTB, NADSYN1, PDIA3, CD9, COPS4, GPA33, GAPVD1, PTPN12, CD86,
SNX18, AGR2, UBC, ACTG1, YWHAH, MARK1, RAN, IL2RA, ARFGEF2, XPO1, WAS, AGER, ANXA2, TRIM32, PFKP, HACD3, IRS1, ESR1, FGFR4, INPP5D, SYN2, PPM1B, HRAS, PCDH10, PIK3CD,
PPP2R1A, EXO1, PFKL, SRP68, TAGLN2, GAB2, FGD6, GRIP1, ASAP2, ALYREF, MAP2K2, GNG11, WDR11, TLN1, BAG6, USP54, SYNJ1, PIK3R6, GNGT2, CDK16, KIRREL1, IRS2, MYH9, XPO7, PDCD6,
DCTN2, ARPC3, JAK3, VASP, RAB7A, PTPN11, VSNL1, DENND1A, ARHGEF2, AP1B1, ATP6V1B2, LDHA, IGHG4, RAB5C, FGF9, CASP3, COPS8, SHKBP1, PPP5C, ZFP36L2, ARHGAP12, PPIB, IGLC2, GAREM2, CNTRL,
GDI1, NCKIPSD, IGHG3, BABAM2, IRS4, NRG2, FGFR1, COG6, FGF10, FCGR2A, PYGB, NISCH, IQGAP3, ABI2, KLB, DNM3, COPS7A, HDAC5, OLA1, MROH1, INPP5K, ECPAS, TTC39B, COG4, TKFC,
GLMN, SLAIN2, PTEN, EIF3E, SYK, PCDH8, IL2, MINPP1, TMPO, ARHGAP20, COPB1, JAK1, BAD, PRPS2, CD247, NAV1, KIF5B, ENO1, REEP4, ZMYM2, SRP14, SACK1B, CDC25C, SIPA1L3, ACSL4,
CD3G, ODR4, NAP1L1, PIK3CA, CPSF6, NRG1, CUL2, TPT1, CYFIP2, GNE, NELFB, EGF, RAF1, FGFR2, PAICS, CD2AP, PIK3C2B, PLEK2, PRKDC, EPB41L3, CRTC2, TBC1D22B, LUZP1, GNG10, EGFR,
STAMBP, COPB2, PRKCA, STAT3, IGLC1, TTYH2, ACACA, CLUH, EHD1, FGF4, ARPC4, COASY, ABI1, PI4KA, SUMO2, WIPF1, PCNA, CDC37, ILF2, WDR6, CAPZA2, MAP4K5, MSN, EPHA2, PPFIA1,
RAB11FIP2, HDAC7, MYL12B, TNPO1, DMTN, BRAF, GNGT1, AP3S1, CBS, PCDH18, GAB1, PFN2, KSR1, PCDHA6, SEPTIN7, YWHAE, PIP5K1A, FGF22, FGF2, CSRP1, CSK, CDC42, PSTPIP2, TPM3, LASP1,
RYK, ZW10, FLNA, NHERF2, FGF19, MX1, KRAS, LMO7, MAP2K1, DNM2, AXL, RAC1, SH3RF3, VPS33B, MVB12A, MTMR12, SCP2, BZW1, BAIAP2, GNG2, RAB11A, GNG13, BPNT1, CUL4A, SPTAN1,
RASAL2, COPG1, G6PD, STAT1, SOS2, GNB2, SPP1, PTPN14, GNB4, CDK17, HUNK, ANXA11, BCR, PKM, IGKV4-1, ARHGDIB, STK3, FCGR3A, WNK1, RICTOR, PAK4, STARD10, SIRT7, AGAP3, YWHAG,
CDK18, IQGAP1, TRIM28, NELFA, SH2D5, PIK3R1, GAS7, ATP6V1H, COPZ1, WIPF3, PIP4K2A, FOXO3, EIF4E2, TSG101, GIT1, IL2RG, NLGN4X, ANXA7, PCDH19, SH2D2A, NTPCR, DDX6, IGF2BP1, CD80, MAP7,
CD19, OSBP, GIGYF2, MYO6, ARAF, EVL, FYN, CCDC22, LCP2, RAB11B, UBXN1, IPO4, RAB11FIP1, RAC2, SYN1, PPP1R12A, LTN1, PHLDB2, WIPF2, KLRK1, VEGFA, PKP2, GNG7, WASF2, EXOC4,
TRAT1, SOS1, YWHAZ, VAC14, COG1, CSNK1E, PTER, IQGAP2, SEPTIN2, SH3PXD2A, CYFIP1, PRKAR1A, CLASP1, SRGAP2, KPNB1, PPP1CA, PDGFRA, PDGFB, CLTA, LCK, INPP5J, B2M, PPIA, CUL3, PFKFB2,
PIK3CG, BLTP3B, TRIM24, HUWE1, HLA-E, SH3PXD2B, OXSR1, ABLIM1, GNB3, MAPK8, UBQLN1, PPFIBP1, SEC23A, WDR44, FANCI, SLC25A13, ACTR2, LAT, KLC4, SAMD4A, SORBS2, RALGPS2, HSPA8, MYO1B, NRG4,
TSC2, ARPC5, NF1, PLS1, RTKN, LIMA1, ROCK2, FGF3, GAPDH, FGF20, MYCBP, SHC1, PHGDH, MYO16, TREM2, EPB41L2, SRP72, XPO5, KHDRBS1, MAST2, NHERF1, FGF5, FLNB, NLGN1, ABL1,
SPTBN1, PIK3C2A, TANC2, SERPINB1, FGF7, INPPL1, HGS, ARHGAP1, PLIN3, COPS7B, ARPC2, KIAA0930, SRC, CCDC6, NRG3, TP53I3, IGLC6, PTPN13, UBA1, RNF20, FASN, ASAP1, TBC1D5, VIPAS39, IGHG1,
SERBP1, KL, ARCN1, STAM, ILF3, PIK3R4, CFL1, CAND1, PUM1, GARRE1, FGFR3, TTC28, VAV1, NPM1, BZW2, CDC42EP1, ZCCHC8, MYO1E, TBC1D22A, LAT2, CUX1, FLNC, ACTB, PPM1H, FGF8,
CEP170B, FRS2, FGF18, KNTC1, GNG8, HSP90AA1, WDR77, KIF1C, ARPC1B, PDXK

Set: NCKAP1
NCK-associated protein 1.  (NCBI Entrez Gene Database, 10787)
Link: http://www.ncbi.nlm.nih.gov/gene/10787
